Organism: Saccharomyces cerevisiae S288C
Source: Gene Ontology annotations
Aspect: cellular component
Evidence codes: IBA biological aspect of ancestor; IDA direct assay; IEA electronic annotation; IPI physical interaction

Genes annotated directly (15):
- ACT1 (actin): part of, IDA PMID:10911987; IDA PMID:15485911; IPI PMID:24843044
- ARP4 (Arp4p): part of, IDA PMID:10911987; IPI PMID:24843044; IBA; IEA
- ARP7 (Arp7p): part of, IBA
- EAF1 (Eaf1p): part of, IDA PMID:15353583; IDA PMID:15485911; IPI PMID:24843044; IEA; 1 more
- EAF3 (Eaf3p): part of, IDA PMID:15485911; IPI PMID:24843044; IBA
- EAF5 (Eaf5p): part of, IDA PMID:15485911; IPI PMID:24843044
- EAF6 (Eaf6p): part of, IDA PMID:15485911; IPI PMID:24843044
- EAF7 (Eaf7p): part of, IDA PMID:15353583; IPI PMID:24843044; IBA; IEA
- EPL1 (Epl1p): part of, IDA PMID:10911987; IDA PMID:15485911; IPI PMID:24843044; IEA; 1 more
- ESA1: part of, IDA PMID:10911987; IDA PMID:15485911; IPI PMID:24843044; IEA
- SAS2: part of, IBA
- SWC4 (Swc4p): part of, IDA PMID:15353583; IDA PMID:15485911; IPI PMID:24843044; IEA; 1 more
- TRA1: part of, IDA PMID:10911987; IPI PMID:24843044; IBA
- YAF9 (YEATS domain-containing protein YAF9): part of, IDA PMID:15485911; IPI PMID:24843044; IBA; IEA
- YNG2: part of, IDA PMID:15485911; IPI PMID:24843044; IBA; IEA

GO term: NuA4 histone acetyltransferase complex
A complex having histone acetylase activity on chromatin, as well as ATPase, DNA helicase and structural DNA binding activities. The complex is thought to be involved in double-strand DNA break repair. Subunits of the human complex include HTATIP/TIP60, TRRAP, RUVBL1, BUVBL2, beta-actin and BAF53/ACTL6A. In yeast, the complex has 13 subunits, including the catalytic subunit Esa1 (homologous to human Tip60).
Identifier: GO:0035267
Synonyms: TIP60 histone acetylase complex; TIP60 histone acetyltransferase complex
Parent terms: is a H4/H2A histone acetyltransferase complex
